Gene set: MDST8
Species: Homo sapiens
Database: Harmonizome dataset Klijn et al., Nat. Biotechnol., 2015 Cell Line Gene Expression Profiles
Description: cell line derived from large_intestine (Cancer Cell Line Encyclopedia)
Set type: cell line
Association: gene-cell line associations by differential expression of gene across cell lines
Measurement: gene expression by RNA-seq

High expression (916):
ARL2, ARL2-SNX15, VEGFB, EXOC6, FKBP1A, RNF149, C11orf68, FKBP1A-SDCBP2, TPP1, POMZP3, RETREG2, CNPY4, TMEM158, FHOD3, LIMK1, TNFSF4, TRPV2, TTLL1, SCN1B, DDB2, FIBP, PELI3, TBC1D19, TRAPPC1, RIN2,
COL6A2, TCEA2, RPS27L, SMIM29, SAT2, CDK17, NTAN1, LAMTOR1, CNIH3, RBM43, SUGCT, ZNF561-AS1, SH3BP4, SFXN3, SLC16A6, BAX, MOSPD1, E2F7, RPL23AP7, XPC, PARD6G, PATL1, HSPA12B, ZMAT3, CEP63,
COPS6, COMMD7, CD59, PANX1, CTSA, ZNF792, TP53TG1, ILK, RAB3IL1, EIF5A2, CCDC85B, SNPH, CCDC90B, SUMF2, ATP6V1F, MOSPD3, MAP4K4, GABARAP, LBX2, PI4K2A, ADGRA3, BAD, SDCCAG8, ARL4C, VPS37D,
DTD1, RASA3, LCTL, HSD17B14, PLEKHM1, SORBS3, NXT2, LRRC8E, LBX2-AS1, SPAG8, LOC100506990, MALT1, APOBEC3C, NPR2, GET1, SH2B3, ANAPC13, CLIP2, RBPJ, IFTAP, CIT, SPEF1, FAM149B1, MDK, VPS16,
DYNLRB1, DNMBP, BRI3, GEM, TTC9C, CC2D2A, FAM89B, RAB27B, RPL23AP82, ZFYVE28, TMEM126B, VAMP4, GSDME, TNFSF12, NPC2, SLF2, TNFRSF10B, NUDCD3, CHMP7, XRCC1, MAPKAP1, SYTL2, RRM2B, NUDT16, CROT,
CDK5, PAPPA, NAP1L4, CRYZL1, DYNC1I2, SLC17A7, MANBAL, ARHGAP24, BIVM, EML3, ENTPD4, ABHD12, COPZ2, ARSG, SEMA4F, VMA22, DEMA1, ELK3, TAF6, STK17B, SLC38A6, PBX3, CTSS, LAMP1, FYRD1,
TCN2, RENBP, MIR4709, ACTR1A, KDSR, VAT1, ABTB1, CD82, SDHAF2, USB1, LOC100129034, LOC440028, STX8, PCDHB10, LOC100506679, VAC14, AGAP2-AS1, PGPEP1, NEDD8-MDP1, GNB2, YAP1, MYL6B, CTSB, TINF2, GOLGA7B,
PPP1R15A, RWDD2B, TMEM60, SIK2, DNTTIP1, SSR3, TADA3, TMEM256-PLSCR3, GNAI2, TRPT1, COPS8, ZNF175, CNIH2, OSBPL1A, APP, LACTB, MED19, ANKMY2, MMP14, DUBR, SEC14L2, FBXO22-AS1, FBXO22, NEDD8, STK16, TSHZ1,
CCDC71L, TBC1D20, RAB1B, KCNAB1, PHLDA1, NCS1, MIR1178, ABR, EFNB3, PANK2, SH3BP5L, KCTD18, CTNS, SEPTIN10, BLVRA, DOCK4, SCYL1, TCF7, FOSL1, COX8A, AP1S1, PLTP, CACNB3, ACTR1B, ECM1,
DNMBP-AS1, SCARA3, TMEM120A, PRDX5, TPGS2, ZFYVE1, APPL2, PIK3R2, FKBP8, RAB29, CARS2, ZDHHC2, MICU1, PPP1R7, TWF2, TSC22D1, ITPKA, PRAG1, UROS, DNAPTP3, P2RX4, SMARCAL1, PLEKHB2, TAX1BP3, UAP1L1,
MORN4, SPA17, LOC493754, GRN, KIF11, BTBD10, TOLLIP, LTBP1, FDXR, AP4M1, YWHAEP1, ARPC1A, POLR3A, GPATCH11, RAB13, RAP1GDS1, COPG2, GET3, GSTO1, KIAA1549L, ADD1, TMEM237, SNORD49B, PIANP, B3GNT1,
METTL27, GNPDA1, AK1, IFI27L2, PACS1, PMM1, PLBD2, ARL4D, OPTN, MARCHF2, ARL8B, CLTA, ANKRD53, KLHL10, SNTA1, TMEM225B, UBXN1, STRADB, SLC25A51, MMP25, MGME1, SERPINE1, PHYH, USP35, SMPD1,
DNAJB5, DNAAF19, DRAP1, TOMM34, REEP2, CEP41, AIP, FAM50A, HEXA, ACTR3, RANGAP1, THSD4, TOM1, IQUB, PDE6D, SNN, GTF2IRD2P1, SNX21, ATP6V1H, SAP130, UQCRC1, PLSCR3, MKKS, CYB5D2, TMEM230,
NSMCE3, WBP1L, VPS18, CHMP4B, ATG2A, FRMD5, GAMT, OTUB2, SF3B2, JRKL, NAV3, CDKN1A, PDAP1, TIPE1, CHCHD5, CORO1B, RILP, EDEM2, ETV1, MUS81, GPNMB, AP3M2, WASH7P, RASIP1, PACSIN3,
CNTNAP1, STT3B, WASHC3, GPR137, RNF144A, RALA, C14orf119, FLCN, SAMD14, TNKS2-DT, LOC100133091, SLC1A1, HS1BP3, BIVM-ERCC5, TAF10, GAS6-AS1, SP100, SIRT3, SMG6, PPP2R5B, AEN, ACTA2, PAK1, FMNL3, ARHGAP1,
KANK2, PLEKHG4B, NRP2, PARVB, RABL2B, RAB22A, CDK4, MGAT5B, CFL1, OSBPL3, CD151, ALKBH8, IGF2BP3, MEIS3, GPX1, STK4-DT, NEK6, DNAJC28, CERCAM, MSRA, MIMS2, UBA6-DT, EIF2AK4, EXOC4, MYLK-AS1,
S100A13, HDAC9, APLP1, ATP6V1D, CMTM3, FLVCR2, SBF2, NDRG3, COQ10B, PTPN9, ZNF337, DYRK3, P2RX5-TAX1BP3, LANCL1, TRIM22, DUSP10, SNORA71E, MYH16, PLCB3, ATP6V1B2, MSANTD3, ZNF846, R3HCC1, TANK, RNF215,
ZNF655, LRRFIP2, TCEAL3, COL6A1, FBXO32, DYNC2H1, LSS, MYLK, UROD, RCBTB1, PEPD, NT5DC2, HYAL2, RRAS, FDX2, SCARF2, OAZ2, TRIM3, TMEM106B, IL17RA, ZKSCAN5, CHMP3, RTN4RL2, BACE2, NLGN2,
WIPI1, NAGLU, ZNF563, SPATA7, TCEAL4, PTGR3, SYNC, NRP1, FBXO15, RBBP9, TBC1D2B, NAGK, TNS3, GLB1L, POLD4, CLP1, PREX1, MAP3K11, BNIP3L, ZNF815P, TSPAN10, PLCG1, LOC100506014, RTN2, ZNF812P,
TRIM35, SELENOH, LOC100286925, UBE2H, GLT8D2, STX2, SLC29A4, STAM2, SDC1, MIR635, C3orf18, TRIM68, FBXL2, PAX6, RNF103-CHMP3, PRMT2, PPP4R4, RORA, CPNE1, COPRS, TTC3, RRAGC, KCTD10, CKAP2L, KIF3C,
HIC1, METTL9, FUCA1, TLL2, CCS, SNX15, ZBED8L, TSPAN5, PFKFB4, UBE2E3, MVP, DPF2, MAD1L1, MAN2B1, DENND5A, LARP6, CSRP2, HOMER3, NKX3-1, ABCC4, DACT3, PSTPIP2, SCRN1, PHPT1, ZNG1E,
SAP30L, MAP3K20, SLC25A12, NKD1, UBE2R2, SCRN3, CUEDC2, CATSPERH, DBNL, PDZD11, MMP11, AHNAK2, APOBEC3B, PTPRA, ANAPC15, SLC23A2, ZNF625-ZNF20, DUS4L, SNX8, OTUB1, AP1M1, CCDC136, FEZ2, SMARCD3, VAC14-AS1,
STN1, EPOR, LRRC49, SEMA3A, TFPT, SPG21, NR2F2, LINC01530, EPG5, LRTOMT, PRPF40B, HRAS, MTCH2, ACVR1, CLIP3, RNASEH2C, ZNF763, GALNT11, SDCBP, IWS1, ZNF212, ARHGEF40, AMDHD2, KLHDC1, GNA12,
ADAM11, IL17RD, CRTAP, DCBLD2, PHLDA3, TRAM2-AS1, IFT22, SNORD118, ADISSP, POGLUT3, PROCR, CAPN2, FGGY, SKAP2, VPS11, SPOCD1, MIR4435-2HG, UBB, NRSN2, AGAP2, MAPKBP1, CUTA, WDSUB1, TAF9B, MAP4K2,
DPP7, PHF23, NEK10, CAPN1, CETN2, RNASEK, VPS26A, WBP1, CCDC92, CPED1, MITD1, RTL8C, SPHK1, ORAI2, COMMD9, PDP1, OPRL1, CEP250, PLAUR, BPHL, PCYT2, NUDT7, POLR2G, KLHL22, GAL3ST4,
TP53INP1, RP9P, MAPK11, LOC100506476, UBXN6, FIS1, FOXRED2, CTBP1-DT, LAMTOR4, UEVLD, FADD, SPACA9, FAS, WBP2, TMEM107, ZHX3, ZSCAN21, MIR4800, DNAAF9, MAVS, GLIPR2, KCTD11, ATP6V1E1, SPATC1L, IFT52,
GJA9, TSPAN14, ZNF658, GDF11, SEC14L1P1, SPATA13, CYP20A1, TP53I3, FLT3LG, SH3BGRL3, ZBTB4, URGCP-MRPS24, TMTC4, ZNF226, ARPC2, METRN, ZNF20, SNAPC2, CAMK1, DAPK3, PPM1F, CCDC9B, TK2, SLC35E4, DUSP18,
CD302, MYO5A, KLC1, RETSAT, CMTM8, UBE2Z, ZSCAN30, TMEM8B, TPST1, DNAH7, IDH1-AS1, CAPNS1, TNFRSF1B, C20orf96, NPHP1, CFAP184, ZNF503, USP47, SIRT2, SLC39A13, SMIM30, RNF185, CBR3-AS1, AHRR, ZNF32,
C8orf58, ELAC1, NMRK1, GPR39, AMPD3, POU2F2, PHLDB1, LRP1, TGFB1, PCNX4, KCTD17, GUSB, CYP3A7, MIR611, HCFC1R1, DYNLL1, MXD4, ZNF3, LOC642236, RNF114, TBC1D17, RNF7, PPP2R1A, MIR4315-1, BAIAP2-DT,
GBA1, SPRED1, IKBKE, ACP5, CAP2, KDM4D, CCDC7, ARPC4, VPS37A, LYPD1, HIP1, RABL3, MRPS24, TFE3, CRCP, ISCA2, DIP2A, CYBRD1, CCDC122, CALM2, UBTD1, CNN2, CPEB2, CAPN5, BTBD8,
NSMAF, STX1A, MDM2, GSN, STAT2, TP53INP2, SPATA20, CDS2, C1R, CEP170, CD63, TPD52L2, SLC7A8, HECTD3, ATOX1, TMEM232, GLMP, RAD51B, ZSWIM8-AS1, FHL2, RPS6KA4, DPYSL3, TRMT112, TRIM5, SNX33,
LZTS2, SNX30, ARHGAP12, ETHE1, KAT14, VPS41, MYH15, DTX3, ARMH4, CHLSN, TMEM132A, HNRNPUL2, TRIM32, DUSP3, WASL, ITM2C, STARD3NL, GTF2IRD1P1, ANTXR2, BRK1, TCEAL9, CTTN, LINC00663, RNASEK-C17orf49, MC1R,
BACE1, CFL2, CYB5R3, POLR3GL, LTK, STYXL1, TCEAL1, FTCDNL1, TMEM258, RELA, ACO1, C20orf144, CEND1, TMEM256, TRAPPC2L, DRP2, CCND1, GSS, GANAB, PIGT, XRN2, BACE1-AS, VPS26C, ERCC5, RIPOR3,
LRRC20, SEPTIN7, RUNX1, PCBP4, SNORD98, SHISA5, CCDC82, NRGN, SH3PXD2B, RUFY2, RHBDD2, DEAF1, ZNF774, KLHL7, ZDHHC5, SLC27A1, SDSL, NFATC4, UBA6, TRIP6, PPP1CA, APBB1, PNCK, CCDC74A, LPP-AS2,
DCTN2, IKBKE-AS1, BMPR2, RIC8A, PSMC3, CEMP1, PLD2, HHEX, CHID1, C12orf75, NUMA1, NEIL2, AK3, WBP4, GPR62, YWHAQ, RNF25, AMZ2, PCDHB9, TRAK2, MSANTD3-TMEFF1, MFF, B3GNT9, CRAT, PIK3IP1,
CD109, RRAGB, IFT46, IGFBP6, STX4, FAHD2A, NUDT22, MAP3K12, TGFBR2, ITGA5, CES2, ARMCX6, RAG2, GTF2F2, SNX32, COA1, SP140, ATOSB, TACC1, NFKBIA, FBXL16, USP40, INO80B-WBP1, RHOG, CBR3,
NTPCR, STX3, ARHGDIA, MPV17, COMMD1, NDUFA12, DOCK9, CYP4V2, CLCN3, FLNC, FZD6, NPIPB4, ANKRD34A, SERPINB8, KIDINS220

Low expression (665):
BUD23, SLC7A5, LTC4S, DPH2, TAF11, SLC7A1, ISG20L2, TSACC, NSUN2, KLHDC3, MIR4720, BLTP3A, NFATC3, TRIM33, TTLL13, XPO5, RBM15, SLC9A7, FMNL1, C4orf36, BMP8B, MPL, NME6, RAD50, CEP85,
MTRR, STOX1, DOK3, KLHDC4, SMIM20, NPIPA5, PAM16, MFAP3, DDX49, C1orf52, BEND3, SLC25A38, SRPRB, FAHD2CP, SUSD1, PANK3, USP2-AS1, SNORD34, ZC3H12B, SNAI1, CYSTM1, DPY19L2P3, MYCBP, OPLAH, PUM1,
FAM241B, CILK1, GJA9-MYCBP, POLR3E, ZNF346, RBM27, FKBP5, CDC23, PPP1R15B, LARP1B, SIAH2, RCC2, BMP8A, DNAJA3, YIPF6, FAM120A2P, ARHGEF19, F11R, NOXO1, MAD2L1BP, MIR4742, SMG1P1, FEM1A, LRP5, ACOT11,
NUDCD2, LATS1, DCP2, TET3, RHOV, CTH, UPB1, URB2, LOC100132731, MAZ, NLGN3, LOC399491, NFE2L3, JADE3, DDX19B, LOC100507546, TTC27, PDIA5, PGGT1B, COL9A2, PLCXD1, MTHFD2, MELTF, SNORD14E, ATPAF1,
STK38, EPRS1, MYBL2, DLK2, ZNF514, BRI3BP, MIR4461, YY1, CLINT1, ZNF75A, MKRN2OS, ECHDC2, GCN1, AOC2, KAT8, ATP6V0A2, BCO2, ARHGAP26, NPEPL1, GRPEL2, LEMD3, PMPCA, NAF1, PRPF38A, CMYA5,
B3GNT4, GSE1, NUP155, FANCC, KCTD20, MARCHF6, ZNF37A, CSPG5, AIRIM, STPG4, SERBP1, STK38L, SLC30A5, USP38, FAM24B-CUZD1, LOC100287290, ZDHHC4, MRPS21, AIFM3, GAN, LOC730183, ARHGEF37, ADIPOR2, ECPAS, NSUN4,
CATSPERE, GCLC, TESMIN, ZNRF2, TPD52, MED13, LOC100128979, SGPP2, TFAP2E, LINC01134, NADK2, LARP4, LOC100506083, GTF3C4, MAML1, TMEM216, GSPT1, NCOA7, DTWD2, MIR590, TMED8, WRNIP1, SLC30A1, TEX14, CHD1,
ZBTB35, PEX11G, IFT172, PHYKPL, DDX11, RNF44, INTS7, GOLPH3, NIPAL1, TUBD1, ANKS1A, JUP, HMGCR, ADGRF3, MCM2, SIKE1, ASRGL1, TMEM183A, PHIP, PPIE, SLC29A1, CLPTM1L, NHLH1, DDI2, SKP2,
SASS6, DOT1L, PMM2, PRDX1, NUP153, RMDN1, IZUMO4, LOC731605, DCAF12, GNAT2, LOC100134822, HSD17B6, ANKRD17, TJP3, LNPEP, MIR3610, SLFNL1, BRIX1, STK40, CCDC47, GLUL, EGLN3, PRICKLE1, POU2F1, AGO2,
EOLA2-DT, SNX4, LDLR, CARD9, RLF, GRIN1, TENT4A, MARS1, NDC1, ACACB, MDC1, NKRF, NOL11, MIR548AA1, DMXL1, OCLN, SLC71A1, RBM22, PRELID1, ALDH5A1, TBCCD1, NKIRAS2, ZCCHC10, SLC10A5, LINC00235,
CEBPG, C9orf163, NDUFAB1, AOC3, RAB33B, AGL, LRRC8B, TOP1P1, SLC25A13, PLCE1, CDYL, SELENOI, ZNF296, STXBP2, TSPAN15, OTUD3, NAA60, ISOC1, JPT2, CXXC5, CD2AP, XBP1, UBFD1, DDX21, ESR2,
AMMECR1, NSD1, IL12RB2, MRPS18A, KIF7, ZKSCAN8P1, GOLPH3L, ADM2, CYP2D6, LOC100133331, MAP3K14-AS1, PLXND1, TCERG1, MAGOHB, GPT2, PYGM, FGD5, GRID2IP, SLC7A6, TMEM42, CNNM3, LOC100506606, RIOK1, ZMYND15, ZNF140,
TMEM25, NAPRT, DKC1, GPX3, PLPPR3, SLF1, PPT1, NIPBL, POLR3B, MCRIP2, KDM3B, GUSBP2, ATE1, MACIR, PDZD2, FBXO42, KLHL31, IL20RB, EML6, EIF3J, VARS2, KIAA0319, RCC1, B4GALNT3, MTF1,
MAP3K21, USP2, SEMA4D, EML4, SHROOM1, NUP210, MELTF-AS1, OTULIN, HNRNPA0, E4F1, LCLAT1, FBXO27, SAMD11, CLCC1, DUS2, MED24, EARS2, NMD3, NOTCH3, FGD4, GCLM, NSUN5, HNRNPAB, SERPINF2, KLHL8,
CREBBP, YRDC, DHX37, MAK, LOC100287329, SMC1A, SNORD4B, FBXO9, TDG, MEGF11, NUP160, CNOT8, FOXJ3, VTA1, RAB4A, TBP, PLEKHG4, GAPVD1, SMIM5, ZSCAN12P1, LOC732360, CAND1, MDN1, IBA57, FUBP1,
CBY3, LMNB1, KLHL11, SEMA3F, AQP3, TICRR, DNASE1, CCDC120, FKBP4, NAA25, GGCT, NNAT, ATAD2B, FASTKD3, TTC12, OTUD4, PRDM10-DT, PDXDC1, ZNF592, ZNF385C, SNX31, LOC646762, UBR4, GOSR1, PDZK1,
BEGAIN, CANX, DOLPP1, RRN3, SULT1A1, ECE2, ANPEP, GTPBP8, IBTK, SOCS7, CYP27B1, B3GALT4, USP31, PTBP1, ZNF320, UQCC4, FGFR1OP2, SPEN, MFNG, NOTUM, RSPH4A, ZRANB2-AS1, ZNF598, MED23, LRGUK,
DNAJC25, CHD5, RANBP10, CHD7, UBR2, OSTC, LRP6, CAMSAP3, SMPD3, ERCC6L2, NOLC1, HSP90AB3P, UBE2D2, TRAF2, HCG18, SMARCA5-AS1, ZNF384, TTC17, PPIH, IQANK1, OCIAD2, CSRP1, MIR1248, SPICE1, NLRC4,
HECA, MANSC1, QNG1, AMD1, SHPRH, TAP2, KHDC4, ANO9, ATL2, MAN1A2, SCARNA12, FAAH, SMCO4, RAD51C, OIP5, SMPDL3B, RRP12, CWF19L1, ZBTB11, AMPD1, RREB1, MARS2, CORO7-PAM16, TUBA8, SRRM2-AS1,
ZBTB5, CD58, EDARADD, SNORD88C, GGA2, DDX39B, MRS2, BIRC6, SLC12A2, SREK1, CTCF, ZNF460, TRABD2A, ABHD3, MIR4745, ZNF35, CCNT1, DXO, CPEB3, TXLNG, DBT, FAHD2B, DDX3X, SLC27A5, TTF2,
PDPK1, TRIM39, PRMT7, ZBTB48, TBC1D24, RMND5A, NOC2L, DCAF4L1, RCCD1, STAB2, AQP6, LMBRD2, SNORA71A, SRRM2, GRK6, HMGN3-AS1, ATXN1L, HSD17B8, CASZ1, AP1G1, SRP19, ATP6V1G2-DDX39B, TUBE1, LAMA5, PYGL,
PLXNC1, GTF2A1, NIBAN1, SLC4A5, POLR1H, FAF2, CNNM4, DAPK2, BANP, RYR3, H2BC6, TLCD4, GNL3L, C5orf15, MCM9, KIF22, SNORD102, LBR, PTER, DHX16, ME1, DEPDC1B, REPS1, DNAJC11, PTBP3,
ZNF274, ATP11B, UMPS, U2AF2, RUNDC1, SEC16A, LOC100505870, LGMN, KARS1, MAPK13, WRAP73, SLC22A23, MAPK14, MOB1A, BTAF1, TAF1, EIF2AK3, ADORA2B, TIGD7, SETD9, BOP1, SETD6, SNRNP200, SCAF11, MOGS,
NOP2, NMU, MYLIP, NOP16, SRSF10, DHX34, TMEM39A, NDUFS4, TMEM254-AS1, RUMY4, ZFR, TMEM186, MTF2, MXD3, CPNE3, NRARP, ERCC6L2-AS1, PLCH1, USF3, TRIM2, MIER3, NCBP2AS2, PRDM10, DNAI7, TASOR2,
PPTC7, SNORA81, LARS1, CNOT1, SNX10, TAF1L, PSMB2, MCM3, GAREM2, WBP11, TBC1D22B, AFF1, SNORD103A, PWWP2A, SLC35A3, ZNF169, ALDH3A2, LRP8, DIAPH1, BRPF3, ZBTB24, DNAAF1, TSPAN18, ZMPSTE24, ALG3,
CD14, CHIC2, NLRP9, RDH12, RNF43, SLX4, VWA5B2, LINC01176, CDR2, PIGA, SPRTN, DDX46, AGTPBP1, GTF3C1, EAF1, TMED2, AFDN, PUSL1, SNORD94, MYO15B, MTOR, FHDC1, DGKD, FCGBP, PICK1,
GCGR, TAPT1-AS1, SNORA68, SMARCA5, RDH13, BCLAF1, SNORA63, EDC4, FAM169A, ZNF544, GK5, ALDH2, TAF4B, IREB2, FBXW9
